# Biliary System Disorder

Organism: Homo sapiens
Source: Harmonizome dataset DisGeNET Gene-Disease Associations
Set type: disease
Association: gene-disease associations curated from genetic association studies
Measurement: genetic association by data aggregation from genome-wide association and other genetic association studies

Genes (10):
GP2, NOD2, CDKN2A, CYP17A1, GPC3, MDM2, PDK3, TFF3, ATN1, CCK

Link: https://www.disgenet.org/browser/0/1/0/C3275124
